# abnormal neural crest morphology

Organism: Mus musculus (genes given as human orthologs)
Source: Harmonizome dataset MPO Gene-Phenotype Associations
Set type: phenotype
Association: gene-phenotype associations from phenotyping studies of knockout mice
Measurement: association by various assays depending on phenotype

any structural anomaly of the specialized region of ectoderm found between the neural ectoderm (neural plate) and non-neural ectoderm and composed of highly migratory pluripotent cells that delaminate in early embryonic development from the dorsal neural tube and give rise to an astounding variety of differentiated cell types (Mammalian Phenotype Ontology, MP_0009846)

Genes (26):
KIT, SOX10, NF1, EFNB2, RET, ZIC2, PHOX2B, MRTFB, KITLG, GLI3, CITED2, SIX1, RTEL1, RPS7, TCOF1, ZEB2, GBX2, LTBP1, ADAMTS20, PDGFRA, PTK7, FGFR1, PAX2, NCSTN, EDN3,
HHAT

Link: http://www.informatics.jax.org/searches/Phat.cgi?id=MP:0009846
